Organism: Homo sapiens
Source: Harmonizome dataset DISEASES Text-mining Gene-Disease Association Evidence Scores
Set type: disease
Association: gene-disease associations from automated text-mining of biomedical literature
Measurement: association by text-mining

Genes (22):
TG, NKX2-1, CALB2, RET, TSHR, POU5F1, SALL4, KRT7, LGALS3, AFP, KRT20, SLC26A4, PYY, CALCA, GPC3, SYP, HRAS, PTPN22, CDX2, KRT19, NRAS, KRAS

Gene set: struma ovarii
